Disease: pancreatic agenesis 1
Species: Xenopus tropicalis
Database: Alliance of Genome Resources disease annotations
Description: A pancreatic agenesis characterized by intrauterine growth retardation that has material basis in homozygous or compound heterozygous mutation in the PDX1 gene on chromosome 13q12.
Identifier: DOID:0061003
Synonyms: PAGEN1
Parent terms: is a autosomal recessive disease; is a pancreatic agenesis
Evidence codes: IEA electronic annotation

Associated genes (1):
- pdx1 (pancreatic and duodenal homeobox 1): implicated via orthology, IEA based on PDX1 (Hsa)
